GO term: positive regulation of calcium-independent cell-cell adhesion
Species: Macaca mulatta
Database: Gene Ontology annotations
Description: Any process that activates or increases the frequency, rate or extent of calcium-independent cell-cell adhesion.
Identifier: GO:0051041
Synonyms: up regulation of calcium-independent cell-cell adhesion; up-regulation of calcium-independent cell-cell adhesion; upregulation of calcium-independent cell-cell adhesion
Parent terms: is a positive regulation of cell-cell adhesion; is a regulation of calcium-independent cell-cell adhesion
Regulates: positively regulates calcium-independent cell-cell adhesion
Aspect: biological process
Evidence codes: IEA electronic annotation; ISS sequence or structural similarity

Genes annotated directly (1):
- CX3CL1 (C-X3-C motif chemokine ligand 1): involved in, IEA; ISS
